pollen development (GO:0009555)
Arabidopsis thaliana, miEAA, GO Annotations indirect mature

microRNAs (3):
ath-miR160a-5p ath-miR160b ath-miR160c-5p
